# rRNA (adenine) methyltransferase activity

Organism: Homo sapiens
Source: Gene Ontology annotations
Aspect: molecular function
Evidence codes: IMP mutant phenotype

Catalysis of the reaction: S-adenosyl-L-methionine + rRNA = S-adenosyl-L-homocysteine + rRNA containing methyladenine.

Genes annotated directly (1):
- TRMT61B (tRNA methyltransferase 61B): enables, IMP PMID:27631568

Further genes annotated to more specific terms (7):
- DIMT1 (DIM1 rRNA methyltransferase and ribosome maturation factor)
- ZCCHC4 (zinc finger CCHC-type containing 4)
- RRP8 (ribosomal RNA processing 8)
- TFB1M (transcription factor B1, mitochondrial)
- METTL25B (methyltransferase like 25B)
- METTL5 (methyltransferase 5, N6-adenosine)
- TFB2M (transcription factor B2, mitochondrial)

Identifier: GO:0016433
Parent terms: is a rRNA methyltransferase activity
Child terms with annotated genes: rRNA (adenine-N6,N6-)-dimethyltransferase activity (4); rRNA (adenine-N6-)-methyltransferase activity (3); rRNA (adenine-N1-)-methyltransferase activity (1)
